Organism: Homo sapiens
Source: Probes & Drugs

Targets (10):
- GSK3A (glycogen synthase kinase 3 alpha): biochemical pActivity 6.48
- MYLK2 (myosin light chain kinase 2): inhibitor
- CDKL5 (cyclin dependent kinase like 5): inhibitor; biochemical pActivity 5.74
- CDK2 (cyclin dependent kinase 2): biochemical pActivity 6.32
- MAPK14 (mitogen-activated protein kinase 14): inhibitor; biochemical pActivity 5.81
- MAPK15 (mitogen-activated protein kinase 15): inhibitor
- DYRK1A (dual specificity tyrosine phosphorylation regulated kinase 1A): inhibitor; biochemical pActivity 5.78
- CDKL2 (cyclin dependent kinase like 2): inhibitor
- GSK3B (glycogen synthase kinase 3 beta): biochemical pActivity 6.48
- CDK6 (cyclin dependent kinase 6): inhibitor; biochemical pActivity 5.85

Compound: SB-732932
